# BLIMP BCELL REPRESSED

Organism: Homo sapiens
Source: SignatureDB (Staudt laboratory)

Genes (64):
AICDA, ALOX5, ARHGDIB, ATP2A3, BCL6, BLNK, BTK, CD180, CD19, CD22, CD24, CD27, CD37, CD52, CD53, CD74, CD79A, CD86, CIITA, CR2, CXCR5, DEK, EBF1, FCER1G, FCER2, FCRLA, GCSAM, GPR18, HLA-DMB, HLA-DPA1, HLA-DPB1, HLA-DQA1, HLA-DRA, HLA-DRB1, IL16, INPP5D, IRF8, IRAG2, LYN, MS4A1, MYBL1, MYO1E, NR1H2, PAG1, PAX5, PCDHGC3, PLEK, POU2AF1, POU2F2, RGS13, RHOH, SP110, SP140, SPIB, ST6GAL1, STAP1, STAT6, SYK, TANK, TLR10, TRAF5, VNN2, VPREB3, ZFP36L1
